# GO0045087 innate immune response

Organism: Homo sapiens
Source: miEAA, miRWalk GO mature

microRNAs (204):
hsa-miR-193b-3p, hsa-miR-99b-3p, hsa-miR-15b-5p, hsa-miR-324-5p, hsa-miR-96-5p, hsa-miR-214-3p, hsa-miR-424-5p, hsa-miR-106b-5p, hsa-miR-200c-3p, hsa-miR-34c-5p, hsa-miR-331-3p, hsa-let-7c-5p, hsa-miR-330-3p, hsa-miR-744-3p, hsa-miR-149-5p, hsa-miR-424-3p, hsa-miR-93-3p, hsa-miR-629-3p, hsa-miR-26a-5p, hsa-miR-423-5p, hsa-let-7f-5p, hsa-miR-18a-5p, hsa-miR-31-5p, hsa-miR-15a-5p, hsa-miR-373-3p,
hsa-miR-320b, hsa-miR-449a, hsa-let-7i-5p, hsa-miR-744-5p, hsa-miR-196a-5p, hsa-let-7g-5p, hsa-miR-28-5p, hsa-miR-20a-5p, hsa-miR-9-5p, hsa-miR-92b-3p, hsa-miR-150-5p, hsa-miR-335-5p, hsa-miR-491-5p, hsa-miR-346, hsa-miR-222-3p, hsa-miR-320a-3p, hsa-miR-484, hsa-miR-186-5p, hsa-miR-138-5p, hsa-miR-130b-3p, hsa-miR-29b-3p, hsa-miR-151a-3p, hsa-miR-155-5p, hsa-miR-181b-5p, hsa-miR-1226-5p,
hsa-miR-296-3p, hsa-miR-140-3p, hsa-miR-148a-3p, hsa-mir-491, hsa-miR-1287-5p, hsa-let-7a-5p, hsa-miR-339-5p, hsa-miR-1296-5p, hsa-miR-148b-3p, hsa-miR-196b-5p, hsa-miR-148b-5p, hsa-miR-22-3p, hsa-miR-92a-3p, hsa-miR-192-5p, hsa-miR-483-5p, hsa-miR-215-5p, hsa-miR-497-5p, hsa-miR-146a-5p, hsa-miR-769-3p, hsa-miR-93-5p, hsa-miR-30e-3p, hsa-miR-500a-5p, hsa-miR-130a-3p, hsa-miR-183-5p, hsa-miR-101-3p,
hsa-miR-1260b, hsa-miR-139-5p, hsa-let-7e-5p, hsa-miR-29a-3p, hsa-miR-532-3p, hsa-miR-103a-3p, hsa-miR-30d-5p, hsa-miR-19b-3p, hsa-let-7d-5p, hsa-miR-1228-3p, hsa-miR-451a, hsa-miR-24-2-5p, hsa-miR-145-5p, hsa-miR-200b-3p, hsa-miR-520c-3p, hsa-miR-29c-3p, hsa-miR-501-5p, hsa-miR-218-5p, hsa-miR-25-3p, hsa-miR-133a-3p, hsa-miR-630, hsa-miR-195-5p, hsa-miR-99a-5p, hsa-miR-30e-5p, hsa-miR-10a-5p,
hsa-miR-421, hsa-let-7b-5p, hsa-miR-1301-3p, hsa-miR-324-3p, hsa-mir-186, hsa-miR-425-5p, hsa-miR-199a-3p, hsa-miR-106a-5p, hsa-miR-330-5p, hsa-miR-663a, hsa-miR-766-3p, hsa-miR-142-3p, hsa-miR-30a-5p, hsa-miR-423-3p, hsa-miR-199a-5p, hsa-miR-223-3p, hsa-miR-296-5p, hsa-miR-186-3p, hsa-miR-615-3p, hsa-miR-361-5p, hsa-miR-128-3p, hsa-miR-143-3p, hsa-miR-877-5p, hsa-miR-185-5p, hsa-miR-1-3p,
hsa-miR-105-5p, hsa-miR-27a-3p, hsa-miR-122-5p, hsa-miR-21-5p, hsa-miR-23a-5p, hsa-miR-141-3p, hsa-miR-375-3p, hsa-miR-136-5p, hsa-miR-200a-3p, hsa-miR-30a-3p, hsa-miR-92a-1-5p, hsa-miR-18a-3p, hsa-miR-125a-5p, hsa-miR-34b-3p, hsa-miR-455-3p, hsa-miR-125b-5p, hsa-miR-146b-5p, hsa-miR-30b-5p, hsa-miR-26b-5p, hsa-miR-203a-3p, hsa-miR-520e-3p, hsa-miR-503-5p, hsa-miR-130b-5p, hsa-miR-33a-5p, hsa-miR-340-5p,
hsa-miR-19a-3p, hsa-miR-17-5p, hsa-miR-181c-5p, hsa-miR-365a-3p, hsa-miR-197-3p, hsa-miR-429, hsa-miR-328-3p, hsa-miR-10b-5p, hsa-miR-7-5p, hsa-miR-221-3p, hsa-miR-98-5p, hsa-let-7i, hsa-miR-374b-5p, hsa-miR-151a-5p, hsa-miR-3620-3p, hsa-miR-24-3p, hsa-miR-505-5p, hsa-miR-1229-3p, hsa-miR-199b-5p, hsa-miR-590-3p, hsa-miR-204-5p, hsa-miR-194-5p, hsa-miR-520b-3p, hsa-miR-16-5p, hsa-miR-760,
hsa-miR-769-5p, hsa-miR-181a-5p, hsa-miR-877-3p, hsa-miR-505-3p, hsa-miR-124-3p, hsa-miR-378a-3p, hsa-miR-140-5p, hsa-miR-1226-3p, hsa-miR-342-3p, hsa-miR-132-3p, hsa-miR-210-3p, hsa-miR-548b-3p, hsa-miR-374a-5p, hsa-miR-30c-5p, hsa-miR-23b-3p, hsa-miR-27b-3p, hsa-miR-100-5p, hsa-miR-34a-5p, hsa-miR-935, hsa-miR-454-3p, hsa-miR-19b-1-5p, hsa-miR-652-3p, hsa-miR-642a-5p, hsa-miR-378a-5p, hsa-miR-34b-5p,
hsa-miR-153-3p, hsa-miR-181d-5p, hsa-miR-20b-5p, hsa-miR-182-5p
